# RPS12

Organism: Homo sapiens
Source: Enrichr library huMAP
Set type: proteins that physically interact with the named protein or belong to its complex
Resource: http://proteincomplexes.org/

Genes (53):
EEF2, FAU, G3BP1, G3BP2, HNRNPU, HSP90AB1, IGF2BP1, NOP58, NPM1, RIOX2, RPL10, RPL10A, RPL11, RPL12, RPL13, RPL14, RPL15, RPL21, RPL22, RPL23A, RPL27, RPL27A, RPL3, RPL30, RPL35,
RPL35A, RPL6, RPL7, RPL7A, RPLP0, RPS13, RPS14, RPS15, RPS15A, RPS17, RPS20, RPS23, RPS25, RPS27, RPS27A, RPS3, RPS3A, RPS4X, RPS5, RPS7, RPS8, RPS9, RPSA, SND1, TSR1,
TUFM, YBX1, ZNF622
